Organism: Xenopus tropicalis
Source: Gene Ontology annotations
Aspect: biological process
Evidence codes: IBA biological aspect of ancestor; IEA electronic annotation; ISS sequence or structural similarity

Genes annotated directly (4):
- tesc (tescalcin): acts upstream of or within, ISS
- ubac1 (UBA domain containing 1): acts upstream of or within, ISS
- mms19 (MMS19 homolog, cytosolic iron-sulfur assembly component): acts upstream of or within, IEA; ISS
- ciao1 (cytosolic iron-sulfur assembly component 1): acts upstream of or within, ISS

Genes annotated directly: acts upstream of or within, IEA (8):
afg3l1 afg3l2 bola2B casp10 casp8 ciao2a LOC101730599 tspan15

Genes annotated directly: acts upstream of or within, IEA | involved in, IBA (5):
- ciao2b (cytosolic iron-sulfur assembly component 2B)
- lmf1
- lmf2
- LOC100492058 (tetraspanin-33)
- tspan33 (tetraspanin 33)

Genes annotated directly: involved in, IBA (23):
bola3 cfd chchd4 cisd3 ctsg dnajb11 furin gzma gzmak hm13 isca1 isca2 nfu1 prss57l prtn3l.2 sec11a sec11c spcs1 spcs2 spcs3 tasp1 XB5962685 zng1b

Further genes annotated to more specific terms (266):
ace, ace2, actmap, ahsa1, anpep, aph1a, arl2, arv1, atg4a, atg4b, atg4c, atg4d, bace1, bace2, c1r, c1rl, calr, calr3, canx, casp1, casp2, cct2, cct3, cct4, cct5,
cct6a, cct7, cct8, cdc37, cfi, clgn, clpx, corin, cpd, cpe, cpm, cpn1, cpz, cryaa, cryab, cwc27, ddi2, dhh, dhps, dnaja1, dnaja2, dnaja3, dnaja4, dnaja4.2, dnajb1,
dnajb12, dnajb13, dnajb14, dnajb4, dnajb5, dnajc10, dnajc18, dnajc2, dnajc25, dnajc3, dnajc5, dnlz, dohh, dpm1, ece1, ece2, ecel1, enpep, ero1a, ero1b, erp44, f12, f13a1, f7, f9,
fga, fgb, fgg, fgl1a, fgl1b, fkbp10, fkbp1a, fkbp1b, fkbp8, fkbp9, fnta, gpaa1, grpel1, grpel2, hgfac, hpn, hsp30d, hsp30e, hsp70, hsp90aa1, hsp90aa1.2, hsp90ab1, hsp90b1, hspa13, hspa1a,
hspa1b, hspa1l, hspa2, hspa4, hspa5, hspa8, hspa9, hspb1, hspb2, hspb6, hspd1, hspe1, hsph1, ihh, klkb1, lgmn, lias, lipt1, lipt2, LOC100488106, LOC100489058, LOC100489207, LOC100491119, LOC100492768, LOC100494613,
LOC100495222, LOC100495333, LOC100495541, LOC100496569, LOC101732036, LOC101733979, LOC101734975, LOC105948396, LOC108648789, LOC108648818, LOC116407645, LOC116407662, LOC116407686, LOC116407687, LOC116407688, LOC116407774, LOC116408674, LOC548809, LOC595077, lonp2, mep1a, mesd, mkks, mme, mmel1,
mmp14, mppe1, myrf, myrfl, naa20, naa50, naa60, ncstn, nktr, nudc, nudcd2, nudcd3, ovch2, p4hb, parl, pbdc1, pcsk1, pcsk2, pcsk4, pcsk5, pcsk6, pcsk7, pdcl3, pdia2, pdia3,
pdia4, pdia5, pdilt, pfdn1, pfdn2, pfdn4, pfdn5, pfdn6, pgap1, pgap2, pgap3, pgap4, phex, piga, pigb, pigc, pigf, pigg, pigh, pigk, pigl, pigm, pign, pigo, pigp,
pigq, pigs, pigt, pigu, pigv, pigw, pigx, pigy, pigz, pisd, pisdl, plat, pmpca, pmpcb, ppia, ppib, ppic, ppid, ppie, ppif, ppig, ppih, ppil1, ppil2, ppil3,
prss12, prss27, prss27.3 (prov), prss29, prss36, prss8, prss8l.5 loc108703873, psen1, psen2, ptges3, ptges3l, qsox1, qsox2, rce1, ren, selenof, shh, slc30a5, spg7, sprtn, st13, tbca, tbcc, tbcd, tcp1,
telo2, tmem208, tmprss13, tmprss4, tpsg1, trap1, ttc4, txndc5, tysnd1, unc45a, unc45b, vbp1, XB22063322, yme1l1, zmpste24, zpr1

GO term: protein maturation
Any process leading to the attainment of the full functional capacity of a protein.
Identifier: GO:0051604
Parent terms: is a protein metabolic process; part of gene expression
Child terms with annotated genes: protein folding (123); N-terminal protein amino acid acetylation (3); peptide pheromone maturation (1); peptidyl-hypusine biosynthetic process (2); protein lipoylation (3); attachment of GPI anchor to protein (5); protein processing (101); protein activation cascade (6); CAAX-box protein maturation (2); GPI anchored protein biosynthesis (30)
